Organism: Gallus gallus
Source: Gene Ontology annotations
Aspect: biological process
Evidence codes: IBA biological aspect of ancestor; IEA electronic annotation; IMP mutant phenotype; ISS sequence or structural similarity

Genes annotated directly (4):
- SPTY2D1 (SPT2 chromatin protein domain containing 1): involved in, ISS; IBA; IEA
- NAP1L4: involved in, IEA; IBA
- H1-0 (H1.0 H5 linker histone): involved in, IMP PMID:26212454; IEA
- NAP1L1: involved in, IEA; IBA

Genes annotated directly: involved in, IEA (22):
A0A8V0YNX2, A0A8V0YP06, A0A8V0ZGC6, DNAJC9, H1-01, H1-010, H1-03, H1-10, H1-1L, H1-1R, H2AFYMACROH2A1, HP1BP3, KAT6B, MACROH2A2, NAA60, P09987, RSF1, SART3, SET, SHPRH, SMARCA5, SOX9

Genes annotated directly: involved in, IBA (6):
- CHAF1B
- A0A8V0YDA5
- H3-3A (H3.3 variant histone A)
- CHAF1A
- H4C37 (H4 clustered histone 37)
- H4C38 (H4 clustered histone 38)

GO term: nucleosome assembly
The aggregation, arrangement and bonding together of a nucleosome, the beadlike structural units of eukaryotic chromatin composed of histones and DNA.
Identifier: GO:0006334
Synonyms: nucleosome modeling
Parent terms: is a nucleosome organization; is a protein-DNA complex assembly; part of chromatin organization
